CBF4 (AT5G51990) (part 3 of 3)
Arabidopsis thaliana, AGRIS AtRegNet

DAP-seq targets, PMID 27203113, continued:
NTRC, AT2G27630, AT5G39533, AT3G13020, PFK4, AT2G28080, GolS1, FRS5, AT3G54400, SD2-5, POK2, AGL24, AT5G39390, ARK2, AT1G72090, SUVH7, AT1G23710, AT1G56350, AT5G58750, AT1G03687, VPS46.2, AT3G14067, AT3G01950, AT5G67430, TUA3,
BETA-TIP, CNGC10, AT5G35460, AT1G77340, PIF4, AT5G17795, AT2G20930, MIR166a, AT3G13910, AT5G18990, AT5G55180, AT2G22070, XSP1, AT5G11900, AT3G18350, AT3G14380, AT4G37530, MIR169c, ATCTH, AT1G55820, PUT4, AT4G08110, CYSA, AT2G29620, EHB1,
AT2G36815, EOL1, AT4G00895, AT1G78010, AT5G61350, AT1G63720, KT2, AT3G58860, IAA28, AT5G23430, AT1G21490, AT1G33970, AT3G20980, AT2G28920, AT1G51270, GSTU15, UNE4, AT2G10940, AT3G05545, AT1G30280, AT1G30930, PAL1, AT5G41110, AT4G02100, LAC8,
AT1G70050, AT5G53960, AT3G51238, AT3G44713, SYP123, EXPA19, AT1G06790, PUP14, SLY1, GATA12, TET2, AT2G33320, AT2G22820, AT2G45910, TERT, RUP1, AT3G23770, AT5G55670, CXE13, AT5G07710, AT5G33382, AT3G16710, AT4G36640, AT5G61660, AT1G55220,
AT2G24420, AT3G42150, YUC5, AT5G46595, AT3G26742, ATCHX13, AT5G65170, SK32, AT5G67130, AP2, AT1G70420, AT3G15115, AT2G36220, AT2G40120, AT3G19470, AT2G33410, PLP8, AT1G68470, AT4G16748, MIR398a, MES6, RAD51D, SLD1, AT2G25737, AT2G40760,
CHR17, AT2G01070, AT1G54450, PDE247, WRKY45, AT1G27213, AT1G01225, RAD23B, GSTU9, AT1G67860, AT3G29156, AT1G79620, AT3G59890, AT5G48540, RR10, AT3G21965, AT1G05136, AT4G05497, AT5G39940, AT5G54855, CAT9, AT5G03100, AT5G50011, AT5G05430, ATK1,
XXT5, AT3G25060, AT3G25210, AT4G28460, RWA2, AGO10, CLE7, PMD2, CIPK15, GRF10, AT5G47090, YUC4, AT2G02890, AGL44, AT5G46600, AT3G50620, EBF1, AT1G44890, AT4G02800, AT3G62820, AT3G19920, AT1G80120, AT1G35200, ABCB16, ELI3-2,
Cpn60beta3, ABI3, XT1, AT2G43480, WIT1, PDF2, ESL1, NAC3, AT1G11100, IDD12, AT3G25850, AT3G43270, PSBP-1, NET1B, AT3G51190, AT3G62070, AGP6, PSK5, AT4G12000, LOG1, AT1G73490, PERK13, AT5G12920, MPK4, GLYR1,
RPB5C, AT1G78040, CLPC1, AT1G60525, AT2G36570, GA20OX1, CYP91A2, SRF6, AT1G28305, AT1G22410, VPS35C, AT2G15320, AT1G02890, AT2G45870, AT1G62520, AT2G25650, HCD1, AT1G10652, AT2G38465, RXF26, AT5G13070, AT5G62290, NF-YB3, IQD24, AO,
ZIP5, AT1G75360, COI1, LOI1, AT5G03370, G6PD2, AT2G21480, TRM4, UCNL, AT5G22320, AT3G14830, AT1G11770, LSH3, UGD3, AT2G25482, AT2G27580, AT5G24760, NF-YB2, AT4G33730, GAMT1, BZIP17, AT1G19420, GSO2, PRA1.B4, AT3G58270,
PARVUS, INVH, G3Pp1, AT5G03795, PIS2, HIPP20, AT1G66553, AT5G09770, AT5G57770, AT3G27130, RIE1, EMB1895, AT1G43883, AT4G02480, AT3G26080, AT1G15090, AMR1, AT3G16350, AT1G33230, AT1G01210, DEL2, CHX2, AT2G15640, MKK3, AT5G14030,
AT1G45207, ACA8, AT4G25707, AT4G03600, ACS6, AT1G60200, AT5G41670, GRF1, ATVPS33, BAS, AT4G27560, AT2G30090, AT2G04625, ACT11, CYP71A16, AT2G36980, Sadhu4-2, SWEET12, AT3G17550, RPS17, AT4G07825, MHX, AT1G80630, AT4G36052, SBT4.13,
AT3G06310, LARP1b, AT1G49790, HPR3, AT2G37200, AT1G71691, AT5G57410, COBL5, EMB3129, AIRP1, AT1G29670, RBL6, ASG4, AT2G25950, AT3G01400, AT3G48237, CDF3, TO2, AT3G51950, KT1, AUF2, AT4G00160, AT4G15450, WR3, MSRB9,
CXIP1, AT3G60680, BBX8, AT5G45360, AT3G30120, AT3G61560, AT1G05135, AT4G10700, PIF7, AT2G37730, AT5G17360, AT5G28776, BRI1, RALFL14, AT5G41270, AT2G35760, AT5G42640, AT2G20495, AT5G59840, AT5G38460, AT5G63380, CLC-C, AT2G44250, OFP12, ABCG22,
MGD1, IRE, AT3G58440, SEN1, AT4G10160, PDC3, FAAH, AT3G57340, AT3G23171, CPK4, AT2G43795, AT1G23580, AT5G49320, FRO2, PUMP1, AT5G23280, UBA 2, AT5G53230, MIR169f, AT4G20920, AT3G22410, AT4G10430, CSP41A, AT4G26120, AT3G56060,
MYB67, AT4G34450, AT3G24180, AT3G50682, AZI1, AT4G32350, SAUR26, APK2B, AT1G36060, AT2G34360, UMAMIT11, ETC1, AT2G12462, AT1G56555, APY1, AGL23, AT5G49435, AT4G38932, AT4G12410, AT2G37530, AT5G04386, AT3G55080, MSI2, AT5G49770, AT2G39320,
UMAMIT21, AT2G42100, CYP84A4, AT4G23950, XIB, AT1G63310, TRX z, AT5G55270, AT2G35570, CYP705A1, MLO15, AT1G50920, AT5G01110, IDD16, AT5G51570, PDIL5-1, AT4G19925, AT5G15140, AT4G06534, AT1G51870, AT3G56770, TCP4, AT2G24650, AT4G39838, AT1G29520,
GSL05, AT1G16790, LCR56, AT1G67020, AT2G43090, RGF5, AT5G13360, AT1G44970, DIS2, ENODL8, AT5G58570, AT3G17110, PyrD, AT1G08890, TAP38, AT2G47530, AT1G05577, ELO3, AT1G18230, PHT4;2, AT1G06980, AT5G03030, AT4G30650, MOS4, AT3G47836,
AT5G19930, AT1G31450, SOS5, CYP96A5, AT2G30930, MIR319c, ATAF2, EDM2, AT2G40280, AT3G54366, AT2G01680, AT5G66580, AT2G44800, AT1G51440, AT4G24805, AT1G29041, GRXS13, GGR, AT3G61950, MYC2, AT5G51560, AT3G21338, AT5G46874, AT5G54240, LOL1,
AT4G18425, AT4G28564, AT1G03270, AT2G42365, mtHsc70-1, AT1G53340, AT2G32220, AT4G33130, AT1G51175, THH1, SBT1.3, AT2G47250, AT2G26692, AT1G52420, ARI7, AT2G46730, RAB11c, AME3, AT3G23450, AT3G14870, TCP11, GH3.17, VLN4, AT3G27400, AT4G32330,
AT2G11462, AT4G12240, AT5G48220, AT3G15280, AT4G36925, ALATS, AT1G73750, AT2G05830, AT5G18460, AT3G24530, AT1G48220, AT3G45230, AT3G10460, DOF6, KING1, GH9B7, AT1G33900, AT5G62930, AT1G69550, AT1G12667, AT1G47655, AT1G03935, AT4G08610, AT1G71520, AT1G49750,
AT5G49665, AT3G59130, MAP2B, AT3G06170, NAC062, AT3G61900, AT4G29020, CRK20, AT3G06410, AT1G60760, AT1G42470, VHA-A2, AT2G01008, AT5G45670, AT1G59453, TET13, POR, APS3, AT4G02360, KCS9, GRP-3, HB25, FTSZ1-1, AT3G01810, LecRK-I.9,
ELIP1, AT3G17520, AT4G29640, PHO1, AT3G43826, AT5G13260, AT5G44720, AT5G11425, MTHFR2, AT2G21640, AT1G53400, GDPD2, AT1G63420, AT3G12345, CAF1b, RAD5, AT2G40360, AT3G18950, NIA2, CIPK5, SZF1, HT1, AT2G42270, AT1G19060, SLK1,
AT3G19540, GPAT6, AT1G32172, AT1G65486, AT4G19410, AT1G22290, NTMC2T4, AT3G05470, LYK4, AT1G43030, HCF208, CAF1a, AT5G18220, AT1G19740, RALFL18, THO5, MIR395a, XRN3, AT1G16850, AT4G40011, CBL10, AT3G20360, AT1G72700, bZIP44, AT4G28703,
AT5G42092, CEN2, AT4G24830, AT4G30780, PERK15, AT1G17277, HSP17.6II, RPS18C, PRP4, AT3G06630, AT3G07670, CAC2, ERF4, AT5G23950, AT1G75670, AT2G42150, ADS2, AT1G12830, GAI, STH, AT1G10770, ELC, UMAMIT47, PUB45, AT2G28780,
ERF11, AT2G18245, SCL5, AT5G61890, ECP63, AT4G25585, AT1G04430, AT2G34330, GATA10, AT3G44205, AT4G31930, AT5G18350, RCA, AT3G49420, AT4G18320, AT1G06000, AT5G62580, ERF110, BMY2, AT3G05990, SIEL, AT1G54440, PP2-A14, AT2G19780, CXE17,
AT2G41710, XTH24, PME2, AT3G48800, AT1G09740, AT5G57010, AT1G58225, AT5G11580, AT4G31570, AT4G16450, AT3G57540, PME3, AT3G25200, AT5G10350, AT4G33905, E12A11, AT5G65960, AT5G47360, AT3G19990, FLA13, PAI2, AT5G15120, AT5G20870, MIR156e, RPL15,
AT1G22065, AT3G13228, AT5G48020, MIR166g, NAC089, COL9, AT2G16230, IRT2, NUDT5, CER7, ARABIDILLO-1, AT5G13830, AT3G07320, AT5G07420, ERF38, AT3G07890, AT5G06560, AT3G16940, HERK1, AT5G33330, AT5G51420, PAP2, MIR159c, EMB3114, AT5G37750,
PFK7, MSL5, AT1G19500, BRCC36B, AUR1, SLAH1, AT1G22100, IRE1A, AT3G61260, AT2G16790, CYP704A1, AT3G58450, AT3G53668, CYSB, NCED9, AT3G13686, AT3G21945, AT3G03776, AT4G31470, AT1G22230, AT3G60420, AT5G61050, AT1G12500, AT2G42885, HOG1,
AT2G23210, NDA2, AT3G02060, AT1G19397, AT2G36320, SVL2, AT5G02244, AT1G44760, AT1G68970, AT1G66910, AT3G12760, KEA1, OFP16, AT3G13224, BAG1, AT1G67130, RAP2.11, CSLG3, AT1G18810, AT5G38300, AT2G25964, AT1G62880, AT4G19520, AT1G08845, UNE9,
AT5G66240, PIP5K9, PLP9, REN1, JAZ4, LEC1, MEE50, ATG8H, WNK7, AT4G31020, AT3G22910, PLAT3, SUT2, AT1G20990, AT3G06890, TAF13, AT5G39370, AT1G32580, TH9, AT5G04310, AT5G50012, RTFL20, AT1G30640, JAZ11, WEB1,
AT3G19660, AT4G08868, WOX1, HISN6B, AT4G27435, AT1G51823, AT3G44610, AT3G02250, AT4G04221, AT4G09432, AT5G58720, RPA70C, APK3, ATM1, HMT3, BAG3, AT5G17040, AT4G10650, AT5G13240, DXPS1, AT5G03900, LTP4, AT3G60972, AT1G15190, AT1G12250,
AT2G25690, ACOS5, GALS1, RHL41, P1R3, CYP71B32, AT1G67850, AT1G77880, MYB117, XPB2, HB34, ATL9, SLOMO, MED32, AT1G16630, AT2G15780, JAZ3, AT4G16630, AT3G16700, GR1, FLA2, AT2G25780, AT1G44191, AT4G37895, ILL6,
AMY3, AT4G14280, AT1G71870, AT4G28100, GAMMA-TIP, AT1G55240, AT1G79470, AT2G43720, AT2G38730, AT4G09890, U2AF35B, ZIP4, AT4G13070, AT2G14255, AT3G55720, AT3G55140, AT4G33960, AT1G13930, AT4G13263, AT4G24170, AT5G12240, AT2G16367, AT1G29530, DCP5-L, AT1G78860,
AT4G16360, AT3G52320, AT5G57785, AT2G02680, AT4G08033, ABO5, AT5G02990, AT5G22550, AT1G77600, AT2G45700, ERD7, AT5G11720, AT5G41755, AT2G22520, AT5G26330, AT2G47670, AT5G66816, KLCR3, AT3G54800, PDE312, AT5G62560, AT5G07580, AT3G55940, AT4G29580, AT3G24760,
AT1G28000, JKD, AT5G41590, AT1G60070, AT3G13882, PHT1;7, AT4G09530, MIR169h, IGMT3, AT5G66720, JMT, WRKY26, AT1G45163, MIR777, TIM13, ATRBP45C, MCM2, SNRK2-8, AT5G51670, ABCG1, AT4G22592, TROL, NRT1.1, GLYI8, AT4G15960,
AT1G32928, MAPR3, AT2G03230, AT1G62870, RECQL2, AT2G04090, AT1G15030, OSM34, AT1G35435, AT5G06670, AT1G72880, AT3G53400, SERAT1;1, HA2, AT5G66740, AT4G29440, CHX9, FH8, AT2G02330, KNATM, AT4G10750, AT1G56490, AT5G41685, DRT102, DCL4,
AT1G33170, APC6, AT4G19452, AT5G08270, LTP12, AT5G16010, SIB2, CER3, AT5G64552, ACS4, PRA1.B2, AT1G06265, AT4G03115, AT3G50550, AT1G28620, AT1G54290, TIP2, SSP4b, BLH3, PIA1, CLE19, ATU2AF65A, AT4G37520, AT2G35970, AT4G34180,
BBX13, 5PTASE13, AT1G28350, EXL6, KTI1, CYP83A1, AT5G10750, AT4G34975, AT2G05980, AT3G50340, AT1G52370, AT3G57720, GALS3, HSFA7A, BRG3, AT1G26200, IAMT1, AT1G53420, AT2G41445, CPSF73-II, AT4G14490, AT4G00590, AT1G80230, AT1G01453, AT3G60328,
CYP82G1, WRKY42, XIA, AT3G04920, HOS1, FAH1, FYD, AT1G06810, ABCG42, AT3G09030, NDA1, AT4G05590, AT3G07000, AT3G01930, AT3G01880, BBX18, PEX1, AT4G15750, AT5G57120, AT1G48090, HIPP25, AT1G28685, AT1G51380, AT1G55210, MIR164c,
AT4G16105, AT3G55573, AT5G37480, PSK4, CID9, MIR395f, AT5G22810, AT4G01200, ATPMEPCRC, VIP2, AT4G02655, AT5G04060, UBC17, AT5G37550, CDKD1;3, GLP9, AT5G55100, AT5G44360, ABA1, AT1G15850, AT1G49390, AT2G37960, PRP2, KCS6, TBL38,
ROC3, AT5G44574, PUT5, AT5G10150, AT1G20730, LEA, AT3G46375, AT4G27220, AT2G16930, AT4G13100, ZFHD1, AT2G45590, TPX2, AT1G72530, HSFA9, PGPS2, AGD8, AT5G32450, AT1G34220, FAB1A, CYP702A8, AT3G22560, AT3G43250, AT4G10895, AT4G35140,
CIB1, MYB34, CLPB3, GAUT1, ENP, AT5G49800, DPL1, AT1G35830, AT1G78620, AT3G57030, AT4G23760, NAC003, GLYR2, AT3G06160, AAE3, AT5G55780, AT1G15130, AT1G10690, ADF5, AT3G13410, APG8A, AT1G35920, AT4G14240, ATM, AT3G02065,
AT1G25320, PAP15, RAP2.12, AT1G75810, UGT73B2, SCRL20, AT4G13266, CNGC15, NET4A, WAKL1, FBP7, AT2G43465, AT4G13970, AT2G05790, AT3G01572, AT1G60750, AT5G40460, AT1G79190, AT3G58400, AT1G67865, AT5G10120, AT3G53830, AT5G55855, AT3G09750, PRL1,
Tic20-II, AT3G48070, BSK9, DCL1, CYP76C1, AT3G44955, AT3G57580, AHA10, KIN11, AT4G11440, ENODL9, AT1G19650, AT1G10640, MGP2, AT1G18490, AT1G69210, ACAT2, AT3G42180, AT1G59725, AT5G63170, AT4G28670, CNX7, AT5G55610, ATPMEPCRD, PIRL1,
MIZ1, AT3G04525, AT5G53270, AT1G14650, ATI1, AT3G02242, AT3G57640, ABA3, AT5G20885, AT2G05995, AT2G18190, AT2G30530, HAOX1, AT5G12850, AT5G60520, TCP12, WES1, ATBET12, IAA10, AT4G22753, RIC1, AT5G28295, AT3G46430, AT4G31985, VIM5,
CUC2, OPT1, AT5G03450, AT5G50230, AT5G11600, AT4G35510, CLC-E, MIR319a, AT5G18970, AT1G61750, AT4G18450, AT5G10130, AT1G68568, AT4G01140, AT1G21470, SPS1F, AT5G52430, AGL77, ABCD2, EDA14, CLC-B, FAB1D, SCPL13, TSD2, AT5G12940,
AT4G37550, AT2G39020, SOB3, AT3G23970, GXMT1, CID12, HD1, AT3G06470, AT2G28510, AT1G14090, AT1G58130, AT3G59230, PGM, AT3G21320, AT3G24240, AT5G33280, ASA2, NAP57, AT1G70970, AT1G29730, AT1G30016, UGT78D1, AT5G18600, AT4G16670, SYP42,
AT3G24460, AT1G48650, AT1G76170, PUB17, AT4G35320, AT2G17670, MYB113, AT3G61960, SQE3, GSTF7, AT5G56310, GLIP1, AT1G21540, LINC1, AT5G01590, AT2G37820, AT3G59068, BHLH100, AT1G54890, AT1G72820, AT2G03100, AT1G25682, AT1G70270, AT3G06433, AT1G30960,
AT5G61390, AT3G19274, PDC2, AT1G55604, NAC2, NCRK, AT4G18540, AT4G18950, AT5G19875, AT2G41890, AT1G28580, FIB, MCM8, AT3G59250, HIPP22, EXL7, AT3G23020, AT3G16510, AT4G31875, AT4G20320, AT1G27921, AT3G60450, AT3G23040, AT3G09630, AT2G42220,
MYB3R-5, AT2G23400, AT2G21840, AT3G25080, TGA7, AT4G26340, AT1G16840, AT1G17430, AT3G04160, ROD1, AT5G07620, AT5G22310, RAP2.1, AT5G50040, AGP12, AT3G09850, AT2G44360, TTN1, AT3G61700, AT4G16500, AT3G55350, AT4G38100, LPLAT2, AT2G41440, AT1G05730,
AT1G52510, AT4G23860, ROPGEF1, AT2G34970, DELTA-TIP, PNG1, WRKY6, AT4G15060, AT3G27520, WRKY58, BOR5, NUDX25, AT1G26270, PRF4, AT3G63095, AT1G31310, BIG, AT5G23610, PUR2, CIPK23, AT1G31150, MYB86, CYP77A4, AT5G55970, ABCC13,
ADF9, PAKRP1, AT3G44798, AT2G35200, AT5G13560, AT1G07200, AT5G24580, MYB74, AT1G75388, AT3G06240, NAC032, AT1G64700, AT2G20740, AT1G36732, AT5G57330, AT1G69090, AT1G74330, ORP2B, AT3G20720, AT1G30740, UMAMIT16-psi, AT5G49334, AT2G02570, Fh5, AT1G19410,
AT3G52630, ABCF1, FLS2, AT1G55760, AT5G20670, AT2G42300, AT3G11280, AT3G59923, AT5G56100, AT4G01130, AT1G62310, AT3G03580, ENODL18, AT5G04810, KNAT7, AT4G39550, TPR2, AT3G60540, JAZ1, AT2G35260, AT4G18520, EDA5, AT1G17910, AT2G01667, AT2G33170,
WSD1, AT1G69526, ASP2, AT2G38780, GATA4, AT1G64142, AT3G10116, NAC027, AT5G60320, KAN, AT5G25045, AT3G28193, AT1G30920, AT2G44400, AT5G63130, PLDP2, MEI1, AT3G18230, AT1G74940, AT1G69030, MRPL11, AT4G30150, CYCD1;1, AT1G23205, MLP328,
TIC, VPS24.2, WOL, AT5G41540, AT4G33940, AT4G06477, AT4G21920, AT1G11090, AT5G10420, SS1, AT1G80810, AT1G04445, AT5G59830, ANNAT1, COL5, GlcNAc1pUT1, NAC073, AT1G06030, RUP2, AT1G56100, PAP3, ESP1, IQD31, AT5G37440, AT4G40050,
AGP31, AT3G49300, AT1G08940, AT3G11673, AT3G17080, sks11, DML3, RAP2.10, iqd8, AT4G22620, TPS04, AT1G24160, AT5G13655, AT3G03150, EDA30, AT5G38020, AT4G28800, CAK4, AT1G14180, AT5G10700, MYB72, ABF4, PAB8, AT5G02021, AT2G06260,
WRKY59, AT1G09390, NAC046, AT3G21410, AT2G14878, UPB1, EXL4, AT2G40250, AT3G03280, AT2G29770, AT4G18060, AT3G01860, AT2G42955, PDIL1-4, APT4, AT5G49640, AT1G67820, ETP1, AT1G17230, SADHU7-1, AT2G45500, ROPGEF9, SULTR4;1, IAR4, RLP35,
AT1G35180, AT1G19480, AT2G04080, CYP96A3, AT1G66235, MIR172b, AT2G15325, AT5G38810, BEH4, GA2OX6, AT1G34030, AT1G19460, AT4G31441, AT1G49200, TBL16, AT5G52130, PROT2, EXL2, EXLA3, AUX1, PMM, AT3G21670, ACS10, AT3G10840, GSR2,
AT5G46870, AT5G44570, Iqd4, DPA4, AT5G56220, AT2G22890, AT3G15760, PMI15, TES, HAL3A, NDL2, MIR868, CER1, PAO5, AT2G01130, AT5G42200, UXS4, MIR161, WRKY3, SKP1, PNC2, AT5G60060, RHA2B, UVR8, AT1G61990,
RABA1f, AT3G13950, AT4G01000, AT1G27480, AT2G13274, BT2, AT4G03823, ATCHX8, AT1G09470, AT4G30090, AT3G50651, AT5G56980, AT3G44425, MEB1, AT1G13940, AT5G47290, AT5G59670, LACS7, AT4G25930, AT4G33660, AT3G45250, CEG, SEP2, MYB17, AT1G23030,
AT2G16980, GH9A4, RGP2, AT3G19680, AT4G02340, AT1G16680, ACS8, CAT2, AT5G55010, AT1G68570, AT1G11070, AT5G20110, AT3G10440, AT4G03965, PIL6, WNK2, AT5G48340, AT3G60520, AT3G44080, AT1G22080, AT3G15240, AT5G63370, AT3G55960, AT3G13350, TIM44-2,
AT3G05940, AT2G46160, AT4G23870, LAC1, AT2G22795, AT2G37800, AT1G30200, MYB112, SMC3, MAPKKK6, AT5G06570, AT1G69450, DHNAT2, AT2G07835, CYCJ18, AT5G44410, AT3G13175, SD1-29, AT2G14500, AT5G25930, AT4G04601, MCM9, TRIP-1, ALMT9, AT2G18162,
AT4G31140, AIRP2, WRKY66, ABC4, HSC70-1, MDAR4, BZO1, AT2G04235, AT1G53625, AT1G14518, AT4G39675, AT3G10810, AIR9, AT1G30340, AT2G43235, AT2G27830, AT5G16350, RPS4, SKS6, AT5G45000, AT5G18720, AT4G25433, NRPB1, PTAC5, CYP702A2,
AT5G43066, AT5G20550, AT5G65615, ATPD, GDAP1, AT1G56385, AT1G07901, AT4G18250, HS1, AT3G45256, LAC3, AT3G10114, AT1G55615, AT4G15120, AT5G45410, BGLU8, SPL7, AT2G17340, AT2G45670, USPL1, AT1G19000, AT4G37820, RPE, AT5G57040, AT1G76065,
AT1G07280, AT5G36210, AT2G31218, MEE44, AT3G12685, AT3G12587, AT2G23067, AT5G19060, AT4G29780, PDIL1-6, KCO6, IMPA-1, GRF5, ZW18, AT1G64150, BLH2, AT1G43624, AT5G23930, IAA29, PP2-B15, SRF7, AT3G01170, AT3G07860, AT5G37476, AT4G26550,
AT2G47720, AT1G75200, AT3G52955, PID, AT2G16140, AT1G73530, AT1G61930, AT5G06790, MAP65-9, AT1G74730, AT5G14370, AT4G37420, AT1G11940, WRKY15, AT1G72620, AT1G48060, AT1G16520, AT1G47820, AT3G01210, SULTR1;2, AT4G11570, GAE1, cwINV4, AT5G14590, AT2G35840,
AT3G11620, EMB1270, RKP, QWRF8, SKdZeta, AT1G11590, AT4G05070, AT2G32490, AT4G01270, AT1G78530, PRK6, AT5G67550, AT4G02010, AT5G16550, AUF1, AT2G42520, AT5G56350, AGL55, AT4G28330, AT1G20530, XTH8, AT2G34540, AT1G23100, AT1G58235, AT4G14330,
AT5G51130, AT3G27825, AT5G42060, AT4G32190, AT5G01890, KLCR1, AT1G51300, AT1G78030, AT1G12020, AT2G07711, pde191, AT3G46260, BGLU25, AT1G04970, AT5G61412, HVA22H, AT3G55020, BT1, MIR779, AT3G12950, UGT85A5, AT4G34332, AT3G54940, SPIK, CKX4,
AT4G11310, AT3G14220, AT1G29100, MCA1, TTA2, AT5G62865, AGD1, AT2G24945, ENODL15, DD18, AT1G04500, AT2G43590, AT4G33800, MES9, AT2G39210, AT5G10630, AT5G66470, AT3G26530, AT5G15853, AT5G35425, BHLH92, AT1G67420, DMS11, AT4G14980, UGP1,
AT2G29430, SCN1, AT1G29040, TBL23, AT5G15620, AT1G08165, AT4G28780, AtCDC48B, LNG2, CLC-D, AT3G48860, AT3G29140, AT5G04860, AT5G25470, AT1G75590, FBW2, FBA8, GSTU24, MBD7, TGG3, AT1G18070, LCR25, SYD, AT2G37370, AT1G14710,
RHA1A, DPBF2, AT1G65820, DIM1A, AT1G44180, AT5G61550, FSD1, RD21A, AT1G60505, OFP4, AT1G03350, CYP94B1, ATA27, MYB64, AT2G27520, GSTF6, GSA2, AT3G56880, AT5G08540, AT2G45810, AT5G19900, AT3G48240, AT3G52860, PLSP1, ATMS1,
AT5G34871, AT3G07750, SAG20, BZIP25, AT2G36895, ABCB15, AT1G31550, SOL1, AAP1, AT1G45170, AT4G18670, AT2G01970, AT3G15585, AT4G24600, UNE14, c-NAD-MDH2, AT3G46810, TBL8, AT1G26850, AT4G33140, AT2G46220, hemf2, AGF2, PME61, ACBP4,
AT3G49340, AT1G80555, AT2G34380, ROXY1, ASPGA1, AT5G54720, AT4G31890, UMAMIT32, NTL9, AT3G14890, ESE2, REP, LCR32, AT4G02325, AT5G41710, MEE25, AT3G45120, AT5G65660, AT5G58900, AT2G17280, AT3G48460, NRT2.5, AT5G57720, AT5G19030, AT2G04360,
AT5G60700, AT2G41231, AT3G29805, cycp3;1, AT3G13900, FAB1, NAKR2, AT4G36850, UGT85A4, AT1G54200, TBL19, BT5, AT1G36210, AT1G21530, AT3G09980, AT2G30000, ATL5, AT2G17300, AT1G76270, AT2G13940, AT4G21890, MBD13, AT4G33640, CYP77B1, HAG1,
AT4G32050, LCR63, DRT100, AT3G43320, AT4G09470, ICK5, AT5G19440, AT1G64490, RGF6, AT1G14780, AT2G25910, CSLA10, PBL1, AT2G25530, AT2G35208, AT1G80380, IMS2, AT3G45443, AT2G25760, AT3G25716, AT3G01430, AT2G30032, AT4G39810, NAC042, AT5G66607,
mSFC1, AT4G14661, ZKT, ChiC, AT5G40800, AT5G12000, AT2G19300, AT2G31710, AT4G08867, FIP1, HKL3, AT5G01460, AT1G06720, AT2G44630, RALFL33, AT3G13140, AT4G39040, AT1G75891, ENODL12, AT1G07728, AT5G54210, AT5G22190, AT1G30180, AT5G55350, MSBP1,
RPL3B, SNF7.1, SPY, AGP1, NDP1, AT3G24850, AT5G03377, HL, AT2G40560, PERK12, EDS16, AT3G26140, ANL2, AT5G49710, AT4G38340, AT1G16230, AT3G01516, CRF10, GUS1, AT3G18535, AT2G28507, QUL1, INP1, TPS8, PUB18,
AT3G26580, AT3G21790, FAD8, AGL52, AT2G02830, AT4G19610, AT5G54400, KAI2, RING, AT1G05061, AT2G02835, MIR166d, ZFP7, CLPB2, AT4G27510, NUDT21, AT4G14970, AT4G21740, AT1G54740, AT2G23900, MLO5, AT1G60770, AT3G43740, AT5G12050, AT5G10340,
AT1G61255, MRL7-L, AGO3, AT3G21290, TPS11, AT1G34200, BIOF, AT4G26030, AT1G28610, CP1, FER2, SPA3, AT1G69140, EXO70D1, AT1G49032, AT1G22600, ARF1, NRAMP3, AT2G20790, NF-YB13, AT5G52580, KDR, JAG, EMB1789, AT1G11390,
AT2G43240, AT3G43980, AT1G58122, AT5G40660, TAG1, AT5G01740, QUA1, AT1G54460, SDH2-1, ATCHR12, AT1G29290, AT4G05523, AT3G19520, AT5G53020, AT5G08090, AT3G19460, AGL65, SRO3, AT1G31990, RDUF2, AT1G29160, AT5G61510, AT2G04480, HB17, MEE53,
ATAF1, AT3G28810, AT1G33200, AT1G12423, AT3G27025, AT1G32190, AT3G10060, AT2G21560, AT1G61620, AT1G80930, AT5G67000, AT2G30660, GolS4, ATSAC1B, AST91, AT3G18310, AT3G60897, AT1G30870, POLH, AT4G35710, AT1G27000, AT1G55050, AT1G64500, AT3G01472, WRKY10,
PMEPCRF, HB-2, AT5G15260, tny, AT5G42310, AT3G10530, AT3G09830, WRKY49, AOP3, cPT4, AT4G08360, AT5G34930, AT1G59660, AT4G21192, FRS8, AT1G55230, AT1G32600, AT1G55950, AT1G43666, CXE12, AT1G42480, BXL3, NFU1, PCS1, FIM1,
NRT2.7, AT3G60920, AT1G69350, WRKY13, AT5G61360, AT3G42148, IRT1, AT5G41030, PFK5, AT4G06526, AT2G25430, GYRA, AT1G75900, AGL82, DRH1, CRF7, AT5G40790, AT4G16830, RFC3, NATA1, AT1G72580, AT4G09170, NAC005, AT1G67350, AT3G48980,
AT1G50954, RLK, AT2G34290, OPR1, CCR1, EMB1006, AT1G02810, AT1G68552, SETH3, AT1G69250, AT1G61660, AT2G32580, AT5G55860, AT5G57960, AT4G16770, WAG2, CBR, AT1G12990, AS2, BBX12, AT3G44450, AT1G03520, AT2G32710, AT1G75000, PUM4,
CHX21, AT1G78260, ERH3, E2F3, AFO, AT5G52180, Tic20-I, AT2G18900, AT1G66920, AT1G51405, SKIP16, AT2G01900, BBX30, GCL1, AT5G48500, AT3G33058, ABCB7, alpha-ADR, AT5G05965, AT5G05090, AT1G31910, AT1G68620, MKK9, HDG12, SUP,
emb1381, NAR1, CLE14, AT3G25725, PCK1, AT1G64035, AT2G43580, AT2G37470, AT1G18610, AT3G46710, AT1G55410, ADA2A, AT1G01980, AT1G65180, OLEO4, AT2G46535, ARP6, AT1G64628, ABF1, AT1G32975, AT3G26020, VND7, AT4G29310, AT4G22090, AT5G64450,
AT5G24155, XDH2, AT2G19660, RABA6b, AT5G62960, AT5G65290, CNI1, AT4G13620, AT5G19070, AT2G25510, APEM9, AT1G31690, CHX24, AT1G24256, AT1G15530, AT1G60240, EMB2296, AT1G72190, CLE5, MAPKKK15, ACBP3, AT1G47495, AT2G16990, AT2G04510, FLA20,
AT5G64735, AT3G45050, PIN6, XLG2, MRLK, TRFL2, GLCAK, AT3G04820, AT5G22930, AT5G19730, MGD2, AT5G43020, RUG3, AT3G46870, ATG12A, AT5G01250, AT5G42290, AT5G19120, AT1G12000, ROH1, DJ1A, OFP6, AT2G28720, AT1G08900, NSF,
APT3, AT4G18380, SRG1, HAM1, AT3G23160, AT5G49780, AT1G47450, AT2G11190, AT2G03990, PPa1, CNGC5, AT5G45275, RALFL31, AT5G20880, AT2G22821, AT1G61260, SFH3, AT4G10720, MLO12, RHD2, AT5G59140, AT5G19970, AT5G39010, AT2G13422, AT1G18850,
TSK, AT2G31850, LSH5, AT3G59052, AT5G28280, AT1G02260, AT3G28216, AT3G14395, FZL, AT5G57510, AT2G35390, ASML2, ATARD2, AT1G54520, AT3G10915, AT1G48570, AT5G49920, FAD2, ZIP3, AT1G16510, AT3G61540, AT1G78850, AT1G10040, PLA2-ALPHA, AT3G22850,
ATA1, scpl31, AT1G62010, AT1G44770, AT1G20740, AT1G14890, AT5G41470, AT1G57650, AT5G14940, ROC1, TCP3, GulLO2, ACA4, AT2G18090, AT3G61829, AT4G30097, AT2G20950, AT5G11770, AT1G26650, AT4G17100, AT5G11416, AT2G23100, APL, AT5G57080, AT3G56050,
AT3G05905, EXO70C2, AT4G34750, AT5G56050, CYP81F2, AT2G41178, AT3G23860, GDU1, AT3G47490, AT5G28310, ATU2AF35A, SWI3A, AT3G20978, BAM5, AT5G22490, AT5G01970, AT3G12050, AT4G05150, AT4G18030, MLP28, RRP41L, AT1G35220, IQD18, AT3G26612, LCR69,
LECRKA4.2, ATHXK4, AT1G70380, AT1G27020, AT3G29152, AT5G40310, AT1G34660, AT5G47800, AT3G02070, HAT22, CEV1, ZF2, RSL1, AT1G52270, emb1692, AT1G30921, AT2G31790, DOF1, NOI, GSL04, AT1G32470, CAT6, PMAT1, AT1G08410, SEP4,
VAB2, NTMC2T2.1, PPOX, CLC-F, NAGK, AT1G33785, RING1A, AT1G08760, AT3G22436, AT3G04900, AT5G57710, MOS2, MUS81, AtIPCS3, AT1G34250, AT2G15560, PFK2, NTL8, AT1G22480, AT4G01810, AT1G23500, UBC12, AT3G14120, AT1G77855, TGA3,
AT2G21180, XDH1, AT3G21295, AT3G14240, AT5G57310, TCP15, AT2G20784, AT5G56880, IQD23, AT2G04570, AT1G64820, BGLU18, DEG3, AT1G03830, AT4G08145, AT1G64760, SMZ, AT5G47060, NRT2.3, AT2G31990, HB18, AT5G40830, TPS03, AT5G63060, AT1G30760,
LOG5, YUC1, CS26, AT4G34930, AT5G44860, AT5G23970, STOP1, AT5G60615, AT3G11500, D27, AT5G10040, PAP22, MYB305, AT3G48030, AT4G39170, AT3G07480, RGF9, SUVH3, AT1G67300, AT3G57830, AT3G19320, CLE41, AT1G35600, WRKY28, OZS1,
RLP45, RABG3c, BLH5, AT2G32340, ATSBT5.2, AT5G43410, CESA1, AT3G26950, AT1G68390, PP2CG1, SHN3, NFU4, AT4G17260, AT1G30590, AT5G36900, DEAR2, CIL, AT1G15590, SLP3, AT1G64530, AT1G68180, AT1G73210, PP2-B11, AT1G52140, MDAR1,
AT1G03370, AT1G10650, AT3G53065, AT5G09820, PSB29, PSBP-2, AT1G49280, AT5G21100, AT1G60230, SBT4.12, UCN, AT2G47330, AT4G00530, AT2G05590, MPK19, PUM21, AT1G29270, MORF1, CcdA, FU, AT2G23755, APT2, AT1G03030, AT1G31850, AT5G48970,
BGAL2, THO7, PRA8, emb2742, AT1G52855, AT1G61780, GLX2-5, AT5G60760, CLE20, emb1997, AT4G01703, AT1G30845, AT3G59430, AT3G20541, AT5G15940, AT1G18290, AT1G70630, AT3G16370, AT4G12050, AT3G28160, SULTR3;4, AT2G21430, AT1G28600, NLA, AT1G18382,
AT3G14172, AT4G31760, AT2G18560, MUM4, AT1G71530, LPPgamma, PHT1;8, OFP7, BCB, AT1G19400, ABCI19, PnsL2, AT3G18777, AT1G03730, AT4G01240, PIMT2, CCR2, SUMO3, AT4G39955, AT3G07565, TOR, WRKY47, AT1G71490, AT1G56520, AT1G64405,
WRKY18, RGF2, AT1G27200, AT5G05050, ARSK1, EMB3010, AT3G13820, AT5G60080, CYP94B2, AT1G19040, AtHB23, AT2G28280, AT1G07128, AT5G36160, EXP3, AT5G40405, AT3G46760, AT5G38197, AT1G03700, AMT2, EIR1, MAT3, CYP707A3, UMAMIT36, AT1G68680,
AT1G04480, AT5G51260, AT1G08180, AT1G74680, GLYI7, ETG1, HLS1, AT4G17140, AT4G04940, AT5G16235, AT5G55110, LAZ5, AT4G20230, AT5G47020, AT3G22070, AT5G26250, BZIP34, HON4, ZYP1a, UTR1, AIG2L, AT5G46640, ABCG25, SLD5, AT4G12275,
ASY2, AT3G21933, AT3G07660, AT5G49690, AT5G15040, AT1G45160, AT1G61390, CRK31, AT1G06070, AT1G33020, ML4, MLS, AT2G39240, AT5G41460, GMD1, MSH1, AAE1, AT3G24200, AT2G21420, SNC1, CRF6, MEF3, AT3G11591, ST2A, PTR1,
WNK4, CRF3, AT5G45220, MYB69, UBQ5, AT2G03913, AT1G51320, RHL2, BSK7, AT2G20724, AT5G02710, AT4G23090, 5PTASE11, PDCB4, AT1G69480, AT5G14540, AT1G10585, AT3G52500, GER2, AT4G11040, AT3G59080, bHLH121, AT1G21590, AT1G72070, AT3G60710,
HAI3, GLR2.2, AT3G45020, AT5G14210, IPP2, AT1G54575, JAC1, EMB2730, AT5G03120, AT2G24545, AT1G71240, AT5G62950, HVA22A, AT3G19085, TGA1, AT3G03230, AtRZ-1c, PI-4KBETA2, BGLU17, AT2G04100, AT3G12835, AT5G59360, CYSD2, AT2G04790, AT3G20260,
BGAL10, AT4G17975, WRKY4, AT2G16595, AT3G52800, AT3G11180, AT3G06840, SEC15A, AT2G01310, AT2G19803, NDL3, AT2G27935, NSP4, AT1G03365, AT1G50690, ARF6, BBX17, AT5G37175, AT3G51500, AT5G44630, CSTF77, MAP65-8, AT1G45010, AT1G73850, AT2G29260,
BBX19, UNE18, AT1G11655, NAC028, AT5G66810, AT4G33490, RPT2, PTB1, AT5G42840, LHT1, AT1G33530, AT3G61980, MYB120, AT5G47229, AT1G32280, AT5G07322, KCS20, AT3G06750, mtLPD1, HSPRO2, AT5G67350, Hop2, AAO3, GRF2, AT5G15010,
AT4G37553, BEH1, AT1G24068, AT4G11911, AT2G01220, PAL2, AT1G05370, HCA2, KAT3, AT1G70150, CHLM, AT3G30380, AT4G36660, AT3G02700, AT3G58640, BRXL4, TPS21, AT3G47680, AT2G17630, CYP707A1, FTRA1, AT4G15700, PRN, SMC5
